GO term: high voltage-gated calcium channel activity
Species: Saccharomyces cerevisiae S288C
Database: Gene Ontology annotations
Description: Enables the transmembrane transfer of a calcium ion by a high voltage-gated channel. A high voltage-gated channel is a channel whose open state is dependent on high voltage across the membrane in which it is embedded.
Identifier: GO:0008331
Synonyms: high voltage gated calcium channel activity; high voltage-dependent calcium channel activity
Parent terms: is a voltage-gated calcium channel activity
Aspect: molecular function
Evidence codes: IBA biological aspect of ancestor

Genes annotated directly (1):
- CCH1 (calcium channel protein CCH1): enables, IBA
